Organism: Schizosaccharomyces pombe
Source: PomBase single-locus phenotype annotations

Genes whose perturbation gives this phenotype (1):
- sua1 (sulfate adenylyltransferase): sua1-SeR-2 (unknown, Not assayed or wild type, cell growth assay) PMID:12774177; sua1-SeR-2 (unknown, Not assayed or wild type, cell growth assay) PMID:14723223

Phenotype: resistance to selenate
An increased chemical resistance phenotype observed in the vegetative growth phase of the life cycle in which cells grow in the presence of a higher concentration of selenate ions than normal.
Identifier: FYPO:0000752
Synonyms: resistance to selenate during vegetative growth; resistance to selenate ions; resistant to selenate
Parent terms: is a increased resistance to chemical during vegetative growth
